Organism: Homo sapiens
Source: Human Phenotype Ontology gene annotations

Genes with this phenotype in their diseases (1):
- PPP1R12A (protein phosphatase 1 regulatory subunit 12A): genitourinary and/or brain malformation syndrome (OMIM:618820, 1/12)

Phenotype: Acrania
Partial or complete absence of the flat bones of the cranial vault. The condition is frequently, though not always, associated with anencephaly.
Identifier: HP:0030716
Parent terms: is a Abnormal calvaria morphology
